Organism: Homo sapiens
Source: Harmonizome dataset Pathway Commons Protein-Protein Interactions
Set type: interacting protein
Association: protein-protein associations from low-throughput or high-throughput protein-protein interaction data
Measurement: association by data aggregation

Genes (3):
VCAM1, CCR4, CCR8

Gene list: CCL17
chemokine (C-C motif) ligand 17. This antimicrobial gene is one of several Cys-Cys (CC) cytokine genes clustered on the q arm of chromosome 16. Cytokines are a family of secreted proteins involved in immunoregulatory and inflammatory processes. The CC cytokines are proteins characterized by two adjacent cysteines. The cytokine encoded by this gene displays chemotactic activity for T lymphocytes, but not monocytes or granulocytes. The product of this gene binds to chemokine receptors CCR4 and CCR8. This chemokine plays important roles in T cell development in thymus as well as in trafficking and activation of mature T cells. [provided by RefSeq, Sep 2014] (NCBI Entrez Gene Database, 6361)
Link: http://www.ncbi.nlm.nih.gov/gene/6361
